Organism: Homo sapiens
Source: Harmonizome dataset GO Biological Process Annotations 2025
Set type: biological process
Association: gene-biological process associations from curated gene annotations
Measurement: association by literature curation

Genes (17):
TNN, FGFR2, HPSE, LTF, MN1, RHOA, EIF2AK2, TMEM119, BMP2, NELL1, PLXNB1, ATRAID, GREM1, NPRL3, SOX8, PPP3CA, SFRP1

Set: regulation of osteoblast proliferation
Any process that modulates the frequency, rate or extent of osteoblast proliferation. (Gene Ontology, GO_0033688)
Link: http://amigo.geneontology.org/amigo/term/GO:0033688
